Organism: Rattus norvegicus
Source: Gene Ontology annotations
Aspect: biological process
Evidence codes: ISO sequence orthology

Genes annotated directly (2):
- Sox9 (SRY-box transcription factor 9): acts upstream of or within, ISO
- Srf (serum response factor): acts upstream of or within, ISO

GO term: bronchus cartilage development
The process whose specific outcome is the progression of lung cartilage over time, from its formation to the mature structure. Cartilage is a connective tissue dominated by extracellular matrix containing collagen type II and large amounts of proteoglycan, particularly chondroitin sulfate.
Identifier: GO:0060532
Synonyms: pulmonary cartilage development
Parent terms: is a cartilage development; part of bronchus development
